# spred1

Organism: Homo sapiens
Source: Harmonizome dataset GeneRIF Biological Term Annotations
Set type: biological term
Association: gene-biological term associations from literature-supported statements describing functions of genes
Measurement: association by literature curation

sprouty-related, EVH1 domain containing 1. The protein encoded by this gene is a member of the Sprouty family of proteins and is phosphorylated by tyrosine kinase in response to several growth factors. The encoded protein can act as a homodimer or as a heterodimer with SPRED2 to regulate activation of the MAP kinase cascade. Defects in this gene are a cause of neurofibromatosis type 1-like syndrome (NFLS). [provided by RefSeq, Jul 2008] (NCBI Entrez Gene Database, 161742)

Genes (15):
KIT, FGFRL1, IKZF1, MIR206, PTPN11, RASA1, MIR126, LRP6, NF1, RHOU, MIR21, CTNNB1, TESK1, SPRED1, SPRED2
